ATC-0175
Homo sapiens, DSigDB

Evidence: Therapeutic Target Database

Inhibitor (7):
HRH1 NPY5R HTR2B ADRA2A MCHR1 HTR1A ADRA1A
